HP_DECREASED_CIRCULATING_LDL_C_CONCENTRATION
Homo sapiens, MSigDB 2026.2.Hs, Human Phenotype Ontology

Decreased circulating LDL-C concentration. The concentration of low-density lipoprotein cholesterol in the blood circulation is below the lower limit of normal. []

Exact source: HP:0003563

Members (13):
MTTP FDFT1 SAR1B APOB APOA5 GPIHBP1 NGLY1 B4GALT1 LDLRAP1 ALG6 APOC3 ANGPTL3 MSMO1
